# HMGA2 (high mobility group AT-hook 2)

Organism: Homo sapiens
Source: GTRD 20.06
Method: at least one ChIP-seq meta-cluster of the factor in the promoter, -1000 to +100 bp from the transcription start site

Bound genes (3):
DNAJC13, SDHAP1, TBC1D22A
